Organism: Homo sapiens
Source: Enrichr library GWAS Catalog 2025
Set type: genes mapped to variants associated with a trait
Resource: https://www.ebi.ac.uk/gwas

Genes (9):
TDRD9, NEK11, PTH2R, CCDC170, DCAF4L2, C1QL1, MC5R, TADA2A, GRID1

Gene set: HIP BONE MINERAL DENSITY AND TOTAL BODY FAT MASS (BIVARIATE ANALYSIS)
